actin filament depolymerization (GO:0030042)
Mus musculus, miEAA, GO Annotations indirect mature

microRNAs (11):
- mmu-miR-149-5p
- mmu-miR-324-3p
- mmu-miR-34b-5p
- mmu-miR-7b-5p
- mmu-miR-30c-5p
- mmu-miR-758-3p
- mmu-miR-223-3p
- mmu-miR-30a-5p
- mmu-miR-541-5p
- mmu-miR-340-5p
- mmu-miR-297a-5p
